Organism: Caenorhabditis elegans
Source: WormEnrichr library Coexpression Predicted GO Biological Process 2018
Set type: genes predicted for the term from their co-expression with genes already linked to it

Genes (200):
slo-1, unc-52, mrp-1, kcc-1, let-805, ZC434.9, tnt-2, dep-1, tat-2, prdh-1, set-30, vab-19, eff-1, nhx-2, nep-2, dig-1, vha-5, pat-2, sca-1, hif-1, twk-8, exc-5, dre-1, unc-44, par-1,
C14H10.3, let-756, vha-12, tdo-2, blmp-1, egl-19, eps-8, C14B9.2, sem-4, exc-7, dyc-1, ZC190.4, gon-2, unc-89, pept-1, nhl-1, him-4, pde-6, unc-83, sma-9, rbc-1, trak-1, pcp-3, dlk-1, dpyd-1,
gtl-1, lin-2, kin-2, unc-82, zfh-2, B0303.11, aldo-1, ncr-1, zipt-13, unc-112, unc-36, snf-3, ctsa-2, tax-6, kgb-1, daf-12, mig-6, phy-2, K02F3.2, kin-36, fut-8, vab-10, lat-2, myo-3, mup-2,
hda-4, tln-1, ptr-23, ctsa-3.1, gsnl-1, R07E3.1, act-1, gon-1, Y32F6B.1, gbf-1, lrp-1, itr-1, mans-2, ace-2, unc-22, pry-1, egl-13, act-5, egl-10, rig-6, pgp-10, egl-15, frm-1, unc-13, nlg-1,
ceh-18, tpa-1, unc-49, uig-1, bar-1, tni-4, unc-73, jph-1, grh-1, Y16B4A.2, C18B2.5, epi-1, unc-15, syg-1, acy-3, cpna-1, acn-1, unc-54, unc-43, unc-105, F35H10.10, unc-96, mca-3, T04B8.5, mbl-1,
dys-1, sdha-1, unc-53, gas-1, C38H2.2, bli-3, kin-29, F54D1.6, myo-1, shn-1, camt-1, fbl-1, C05C8.7, haf-4, mlc-1, F43B10.1, zoo-1, ptr-1, deb-1, pat-12, nhx-8, catp-1, eat-6, adt-2, egl-8,
smp-2, kcc-2, inx-16, myrf-1, haf-9, soc-2, alp-1, apa-2, tub-2, mec-5, T16G12.1, mca-2, vha-16, catp-7, eef-1A.2, dhcr-24, dpy-18, unc-68, eat-17, AC3.5, mlk-1, mlc-2, tag-343, vha-6, got-1.2,
atgp-1, emb-9, lev-11, tsp-14, lin-14, vha-20, tnt-4, sma-5, mlt-7, csq-1, egl-44, plc-1, saeg-1, nkb-1, tmc-1, frm-3, hlb-1, let-2, unc-70, set-27, asb-2, feh-1, nkb-3, fozi-1, nid-1

Gene list: positive regulation of sarcomere organization (GO:0060298)
